Set: rgs11
Species: Homo sapiens
Database: Harmonizome dataset GeneRIF Biological Term Annotations
Description: regulator of G-protein signaling 11. The protein encoded by this gene belongs to the RGS (regulator of G protein signaling) family. Members of the RGS family act as GTPase-activating proteins on the alpha subunits of heterotrimeric, signal-transducing G proteins. This protein inhibits signal transduction by increasing the GTPase activity of G protein alpha subunits, thereby driving them into their inactive GDP-bound form. Alternative splicing occurs at this locus and four transcript variants encoding distinct isoforms have been identified. [provided by RefSeq, Nov 2013] (NCBI Entrez Gene Database, 8786)
Set type: biological term
Association: gene-biological term associations from literature-supported statements describing functions of genes
Measurement: association by literature curation

Genes (3):
GNAO1 RGS11 RGS7BP
